regulation of localization (GO:0032879)
Drosophila melanogaster, FlyEnrichr library GO Biological Process GeneRIF Predicted zscore

Set type: genes predicted for the term from their co-expression with genes already linked to it

Genes (11):
Ino80, CtBP, Chro, nito, jumu, pod1, hang, Prp40, Mi-2, Wnt5, pzg
